Organism: Homo sapiens
Source: Rat Genome Database disease ontology annotations
Evidence codes: IAGP association of genotype and phenotype

Genes annotated directly (1):
- SMAD2 (SMAD family member 2): IAGP from ClinVar; IAGP from OMIM; IAGP from ClinVar PMID:15210694; 5 more

Disease: Loeys-Dietz syndrome 6
A Loeys-Dietz syndrome characterized by aortic/arterial aneurysm and dissection in association with connective tissue findings that has material basis in heterozygous mutation in the SMAD2 gene (601366) on chromosome 18q21.
Identifier: DOID:0060964
Synonyms: LDS6
Parent terms: is a Loeys-Dietz syndrome
